inflammatory bowel disease
Rattus norvegicus, Alliance of Genome Resources disease annotations

An intestinal disease characterized by inflammation located in all parts of digestive tract.

Identifier: DOID:0050589
Synonyms: inflammatory bowel diseases
Parent terms: is a gastroenteritis; is a intestinal disease
Child terms with annotated genes: colitis (169); inflammatory bowel disease 17 (1); inflammatory bowel disease 10 (2); inflammatory bowel disease 12 (1); inflammatory bowel disease 19 (2); inflammatory bowel disease 1 (1); inflammatory bowel disease 13 (2); inflammatory bowel disease 14 (1); inflammatory bowel disease 16 (1); inflammatory bowel disease 28 (1); inflammatory bowel disease 25 (1); inflammatory bowel disease 29 (1); Crohn's disease (81); Neonatal Inflammatory Skin and Bowel Disease (2)
Evidence codes: IAGP association of genotype and phenotype; IDA direct assay; IEA electronic annotation; IEP expression pattern; IMP mutant phenotype

Associated genes (57):
- Muc2 (mucin 2, oligomeric mucus/gel-forming): implicated via orthology, IEA based on Muc2 (Mmu)
- Tgfb1 (transforming growth factor, beta 1): implicated via orthology, IEA based on TGFB1 (Hsa)
- Slc11a1 (solute carrier family 11 member 1): implicated via orthology, IEA based on SLC11A1 (Hsa)
- Gstt1 (glutathione S-transferase theta 1): implicated via orthology, IEA based on GSTT1 (Hsa)
- Vegfa (vascular endothelial growth factor A): marker via orthology, IEA based on VEGFA (Hsa)
- Ang (angiogenin): marker via orthology, IEA based on ANG (Hsa)
- Rab11a (RAB11a, member RAS oncogene family): implicated via orthology, IEA based on Rab11 (Dme)
- Cd40lg (CD40 ligand): implicated via orthology, IEA based on Cd40lg (Mmu)
- Igfbp3 (insulin-like growth factor binding protein 3): implicated via orthology, IEA based on IGFBP3 (Hsa)
- Pdgfb (platelet derived growth factor subunit B): marker via orthology, IEA based on PDGFB (Hsa)
- Agt (angiotensinogen): implicated via orthology, IEA based on AGT (Hsa)
- Igf2 (insulin-like growth factor 2): marker via orthology, IEA based on IGF2 (Hsa) | marker, IEP PMID:20683203
- Epb41l1 (erythrocyte membrane protein band 4.1-like 1): implicated via orthology, IEA based on cora (Dme)
- Fgf23 (fibroblast growth factor 23): marker via orthology, IEA based on FGF23 (Hsa)
- Themis (thymocyte selection associated): implicated, IAGP PMID:22275874; IAGP (Themis<m1Adej>) PMID:22275874
- Epb41 (erythrocyte membrane protein band 4.1): implicated via orthology, IEA based on cora (Dme)
- Epb41l3 (erythrocyte membrane protein band 4.1-like 3): implicated via orthology, IEA based on cora (Dme)
- Ankzf1 (ankyrin repeat and zinc finger peptidyl tRNA hydrolase 1): implicated via orthology, IEA based on VMS1 (Sce)
- Hpgd (15-hydroxyprostaglandin dehydrogenase): marker via orthology, IEA based on HPGD (Hsa)
- Pik3c3 (phosphatidylinositol 3-kinase, catalytic subunit type 3): implicated via orthology, IEA based on pik3c3 (Dre)
- Il1rn (interleukin 1 receptor antagonist): implicated via orthology, IEA based on IL1RN (Hsa)
- Nfil3 (nuclear factor, interleukin 3 regulated): implicated via orthology, IEA based on Nfil3 (Mmu)
- St6galnac1 (ST6 N-acetylgalactosaminide alpha-2,6-sialyltransferase 1): implicated via orthology, IEA based on St6galnac1 (Mmu)
- Ltf (lactotransferrin): marker via orthology, IEA based on LTF (Hsa)
- Tpmt (thiopurine S-methyltransferase): marker via orthology, IEA based on TPMT (Hsa)
- Gstm2 (glutathione S-transferase mu 2): implicated via orthology, IEA based on GSTM1 (Hsa)
- B2m (beta-2 microglobulin): implicated via orthology, IEA based on B2M (Hsa)
- Klkb1 (kallikrein B1): implicated, IMP PMID:8625762
- Il2ra (interleukin 2 receptor subunit alpha): implicated via orthology, IEA based on Il2ra (Mmu)
- Runx3 (RUNX family transcription factor 3): implicated via orthology, IEA based on Runx3 (Mmu)
- Map3k7 (mitogen activated protein kinase kinase kinase 7): implicated via orthology, IEA based on Map3k7 (Mmu)
- Il2 (interleukin 2): implicated via orthology, IEA based on Il2 (Mmu)
- Epb41l2 (erythrocyte membrane protein band 4.1-like 2): implicated via orthology, IEA based on cora (Dme)
- Il33 (interleukin 33): implicated via orthology, IEA based on IL33 (Hsa)
- Mthfr (methylenetetrahydrofolate reductase): implicated via orthology, IEA based on MTHFR (Hsa)
- Rab11b (RAB11B, member RAS oncogene family): implicated via orthology, IEA based on Rab11 (Dme)
- Gstm1 (glutathione S-transferase mu 1): implicated via orthology, IEA based on GSTM1 (Hsa)
- Mst1 (macrophage stimulating 1): implicated via orthology, IEA based on mst1 (Dre)
- Tnf (tumor necrosis factor): implicated via orthology, IEA based on Tnf (Mmu)
- Esr2 (estrogen receptor 2): implicated, IDA PMID:14500559
- Ang2 (angiogenin, ribonuclease A family, member 2): marker via orthology, IEA based on ANG (Hsa)
- Crp (C-reactive protein): implicated via orthology, IEA based on CRP (Hsa)
- Stat3 (signal transducer and activator of transcription 3): implicated via orthology, IEA based on Stat3 (Mmu)
- Npsr1 (neuropeptide S receptor 1): implicated via orthology, IEA based on NPSR1 (Hsa)
- Ager (advanced glycosylation end product-specific receptor): marker via orthology, IEA based on AGER (Hsa)
- Adipoq (adiponectin, C1Q and collagen domain containing): marker via orthology, IEA based on ADIPOQ (Hsa)
- Akp3 (alkaline phosphatase 3, intestine, not Mn requiring): implicated via orthology, IEA based on ALPI (Hsa)
- Ano6 (anoctamin 6): implicated via orthology, IEA based on ANO6 (Hsa)
- Il10 (interleukin 10): implicated via orthology, IEA based on IL10 (Hsa), Il10 (Mmu)
- Xbp1 (X-box binding protein 1): implicated via orthology, IEA based on Xbp1 (Mmu)
- Icam1 (intercellular adhesion molecule 1): implicated via orthology, IEA based on ICAM1 (Hsa)
- Pdzd2 (PDZ domain containing 2): implicated via orthology, IEA based on bbg (Dme)
- Hspa5 (heat shock protein family A (Hsp70) member 5): marker via orthology, IEA based on HSPA5 (Hsa)
- Il21r (interleukin 21 receptor): marker via orthology, IEA based on IL21R (Hsa)
- Alpi (alkaline phosphatase, intestinal): implicated via orthology, IEA based on ALPI (Hsa)
- Nos2 (nitric oxide synthase 2): marker, IEP PMID:21958875
- Il16 (interleukin 16): implicated via orthology, IEA based on bbg (Dme)

Further genes annotated to more specific terms (190):
Abcb1a Abcb1b Acsm3 Adam17 Adrb2 Adrb3 Akt1 Alox12 Anxa1 Apln Apoa4 Aqp7 Arg1 Arrb1 Atg16l1 Atg16l2 Atp5f1a Atp5f1d Bcl2 Bglap Bmp6 Bpi Brinp3 Btnl2 Ca1
Cat Cckbr Ccl12 Ccl2 Ccl20 Ccl7 Ccr1 Ccr3 Cd40 Cdkn1a Chrna7 Chuk Cldn1 Col18a1 Col1a1 Col6a3 Crhr2 Csf3 Cxcr2 Cxcr3 Cxcr4 Cyp24a1 Cyp3a2 Cyp3a23-3a1 Cyp3a9
Duox2 Efs Egfr Ephb2 F13a1 F2 Fas Faslg Fcgr2a Fcgr2al1 Fcgr3a Fga Fgf10 Fgf7 Foxp3 Fut2 Gata3 Gc Gnai2 Gpx1 Gpx2 H2-m10.6l Hamp Havcr1 Hfe
Hmgb1 Hmox1 Hnmt Hp Hsf1 Hspa4 Htra1 Icos Ifng Igf1r Igtp Ikbkb Il10ra Il10rb Il17a Il17f Il1b Il23r Il6 Inava Irf5 Irgm Itga4 Jak2 Kcnma1
Kdr Lct Lrrk2 Madcam1 Mapk1 Mapk3 Mbl2 Mif Mir155 Mir21 Mir31 Mki67 Mmp1 Mmp2 Mmp9 Mpo Msh2 Mtrr Muc17 Nfe2l2 Nfkbia Nod2 Nos3 Npy Ntrk1
Ntrk2 Ocln Pbrm1 Pdgfra Pdgfrb Pgf Pikfyve Plaur Pon1 Pon3 Ppargc1a Prf1 Ptger4 Ptgs1 Ptgs2 Ptpn22 Rela Retn Rhoa Rhoal1 Rhob Rhoc Rnd3 RT1-A1 RT1-A2
RT1-B RT1-Bb RT1-CE1 RT1-CE11 RT1-CE14 RT1-CE16 RT1-CE2 RT1-Ha RT1-M10-ps4 RT1-M2 RT1-S3 Scnn1a Scnn1b Sell Selp Serpina1 Serpine1 Si Slc22a5 Slc6a14 Socs3 Tac1 Tacr1 Tacr2 Tff1
Thbd Tlr2 Tlr3 Tlr4 Tnfaip3 Tnfrsf1a Tnfrsf1b Tnfsf15 Trpv1 Ucn Ucn2 Ugt1a1 Vcam1 Vip Vipr1
